microRNA set: regulation of cysteine-type endopeptidase activity
Species: Mus musculus
Database: miEAA, miRPathDB GO Biological process mature

microRNAs (7):
- mmu-miR-1936
- mmu-miR-1905
- mmu-miR-34b-3p
- mmu-miR-1948-3p
- mmu-miR-654-5p
- mmu-miR-501-5p
- mmu-miR-125b-2-3p
